Set: Absent Sperm Mitochondrial Sheath MP:0009833
Species: Mus musculus
Database: Enrichr library MGI Mammalian Phenotype Level 4 2024
Set type: genes associated with a phenotype
Resource: http://www.informatics.jax.org/

Genes (12):
- Actl7b (actin-like 7b)
- Agbl5 (ATP/GTP binding protein-like 5)
- Ccnyl1 (cyclin Y-like 1)
- Dnah2 (dynein, axonemal, heavy chain 2)
- Dpy19l2 (dpy-19 like 2)
- Golga2 (golgin A2)
- Osbp2 (oxysterol binding protein 2)
- Ppp1cc (protein phosphatase 1 catalytic subunit gamma)
- Prss50 (serine protease 50)
- Slc72a1 (solute carrier family 71 member 1)
- Slc9a8 (solute carrier family 9 (sodium/hydrogen exchanger), member 8)
- Spata6 (spermatogenesis associated 6)
